Organism: Danio rerio
Source: Gene Ontology annotations
Aspect: biological process
Evidence codes: IBA biological aspect of ancestor; IEA electronic annotation; IGI genetic interaction; IMP mutant phenotype

Genes annotated directly (5):
- msgn1 (mesogenin 1): acts upstream of or within, IGI with tbx16 PMID:22890044
- mtm1 (myotubularin 1): acts upstream of or within, IMP PMID:24378748
- nkd1 (NKD inhibitor of WNT signaling pathway 1): involved in, IEA
- ppp2r3a (protein phosphatase 2, regulatory subunit B'', alpha): involved in, IBA
- sgcd (sarcoglycan, delta (dystrophin-associated glycoprotein)): acts upstream of or within, IMP PMID:16650823

GO term: somatic muscle development
The process whose specific outcome is the progression of the somatic muscle over time, from its formation to the mature structure. Somatic muscles are striated muscle structures that connect to the exoskeleton or cuticle.
Identifier: GO:0007525
Parent terms: is a muscle structure development
